Organism: Homo sapiens
Source: Harmonizome dataset GWASdb SNP-Phenotype Associations
Set type: phenotype
Association: gene-phenotype associations by manual GWAS curation
Measurement: genetic association by data aggregation from genome-wide association and other genetic association studies

Genes (26):
- DOT1L (DOT1 like histone lysine methyltransferase)
- STAT4 (signal transducer and activator of transcription 4)
- MSANTD2 (Myb/SANT DNA binding domain containing 2)
- SBF2 (SET binding factor 2)
- N4BP2 (NEDD4 binding protein 2)
- KATNB1 (katanin regulatory subunit B1)
- SLC6A6 (solute carrier family 6 member 6)
- LOC339975 (uncharacterized LOC339975)
- RARB (retinoic acid receptor beta)
- CDKN2A (cyclin dependent kinase inhibitor 2A)
- ALAD (aminolevulinate dehydratase)
- PYCR2 (pyrroline-5-carboxylate reductase 2)
- FLJ16171
- FRMD6 (FERM domain containing 6)
- FGD3 (FYVE, RhoGEF and PH domain containing 3)
- CDH13 (cadherin 13)
- PTGER3 (prostaglandin E receptor 3)
- BTBD9 (BTB domain containing 9)
- CDKN1A (cyclin dependent kinase inhibitor 1A)
- KLK11 (kallikrein related peptidase 11)
- PDSS2 (decaprenyl diphosphate synthase subunit 2)
- PDE11A (phosphodiesterase 11A)
- MAN1A1 (mannosidase alpha class 1A member 1)
- PPP2R2C (protein phosphatase 2 regulatory subunit Bgamma)
- CAPSL (calcyphosine like)
- MIPOL1 (mirror-image polydactyly 1)

Set: abnormality of basophils
A basophils abnormality. (Human Phenotype Ontology, HP_0001912)
Link: http://jjwanglab.org/gwasdb/gwasdb2/gwasdb2/go_trait/HP:0001912
